GO term: oligodendrocyte development
Species: Macaca mulatta
Database: Gene Ontology annotations
Description: The process aimed at the progression of an oligodendrocyte over time, from initial commitment of the cell to a specific fate, to the fully functional differentiated cell. An oligodendrocyte is a type of glial cell involved in myelinating the axons in the central nervous system.
Identifier: GO:0014003
Synonyms: oligodendrocyte cell development
Parent terms: is a glial cell development; part of oligodendrocyte differentiation
Child terms with annotated genes: central nervous system myelination (12)
Aspect: biological process
Evidence codes: IEA electronic annotation

Genes annotated directly: involved in, IEA (8):
EIF2B5 TPPP EIF2B1 TGFB1 EIF2B4 EIF2B2 EIF2B3 SOX10

Further genes annotated to more specific terms (11):
B4GALT5, B4GALT6, CLU, CNTN1, CNTNAP1, FA2H, GPM6B, MIOS, MYRF, PLP1, TENM4
